FEZF1 (FEZ family zinc finger 1)
Homo sapiens, ChEA3, ARCHS4 co-expression library

Content: the 300 genes whose expression follows the factor's most closely across public RNA-seq samples

Co-expressed genes (300):
DCC, ZIC4, DLK1, LHX5, RCN2, TMSB15A, IL17RD, NIPSNAP1, ISLR2, FZD3, SALL2, ZIC3, H3-3A, BTBD17, DMRTA1, WSB1, OTX2, ZNF738, UBE2E3, GREB1L, ZIC5, CDH2, SOX11, HDAC2, TUBB3,
TUBA1A, HNRNPA1, MPP3, ZFHX4, HESX1, ZIC2, LHX2, PCDHB2, LEMD1, OAZ2, MAGED4B, PLCH1, EFS, RSPO3, EPHA4, FOXG1, MAP6, UNCX, NREP, ZNF521, MSANTD3-TMEFF1, MDK, PHF21B, VN1R76P, SKIDA1,
SRP9, LIN28B, PCBP4, NHLH1, SUMO2, FBN3, SOX2, CECR2, DDAH2, DPYSL5, FNBP1L, SOX21, TUBB2B, PGK1, KLHDC8B, MACROH2A2, SPRY1, IGFBPL1, ELAVL4, TRIM36, RPS15AP38, TUBB, KDM5B, ZNF608, RPS27,
CSRP2, EOMES, MFAP2, RCOR2, SRP14, GNG8, BNIP3, LIN28A, SINHCAF, SP8, PTH2, RND2, KCNT2, CHD7, SDK2, DENND1A, TMEM169, MAGED4, GLI3, DPYSL4, MAP1B, WDR54, IFT81, ISYNA1, PHF6,
HMGN3, GDF11, KLHL23, CXADR, CBX5, CCNJ, LRRN1, PCDHA3, GPC2, VAX1, YWHAE, KLHL35, MLLT11, DPCD, SALL4, KRT18P6, SANBR, TSPAN6, DPYSL3, CRMP1, TPGS2, ZIC1, GSTA4, LHX9, CHRNB4,
AUTS2, MAGED1, PRDM16, BLCAP, PLEKHG4B, LUC7L, ST8SIA2, SEMA6A, SVBP, YWHAQ, FEZF2, IGF2BP1, CRB2, CNTNAP2, NELL2, TRH, DENND6B, TUSC3, CBX2, DYNLT2B, STMN1, ADGRL2, COL4A6, TSPAN3, CAPN6,
TAGLN3, BEX4, SOX1, LMO1, HSBP1, HSDL1, BOC, ZNF254, SLC17A6, MYH10, MORN4, ZNF219, SLC16A2, TSPAN11, ALDH7A1, IGF2BP2, PCDHB15, NKAIN1, FANCF, SERF1B, ARL3, IGF2BP3, PCCA, MAGEL2, TCEAL7,
HACD3, PTPRG, CPNE9, SLIT2, TRIM71, ZNF618, COX7C, CCNB1IP1, CNIH2, COXFA4, PRDX2, NKAIN4, MYEF2, RFX3, FSD1, CCNG1, SFRP1, MEX3A, DNALI1, CIBAR1, ENO2, ADH5, KLHDC9, ZNF532, GPR176,
TET1, NDUFB8, CHRNA3, RAX, CCDC74A, ACVR2B, ST6GALNAC5, ST6GALNAC3, GULP1, UCHL1, EFNA5, WFIKKN1, INSM2, ANXA11, CUTA, USP44, PRKCG, ATAT1, TIA1, SNAPC3, TP53I11, PPP1R17, BRD3, TEAD2, FGFR1,
DEFB104A, JPT1, IQCK, BNIP3P1, PSIP1, ABI2, ARMCX2, DALRD3, HMGCR, EMX2, ADAMTS7, CNN3, MTRNR2L12, ZNF48, COL26A1, DRAXIN, FRZB, AASS, MTF2, INA, CCDC160, FAM162A, DEFB104B, FAM120A, TUT4,
PFN2, VAT1, NAV1, DKKL1, SNRPF, SCUBE1, CA14, ZNF423, CCDC112, RPS19, MAGED2, APELA, SMARCE1, NINL, WASF1, TGOLN2, TLE4, CACFD1, CENPV, FUBP1, TCF7L1, MSMO1, DARS1, RGPD1, CENPH,
ATP5MC2, FIGN, KNOP1, GPR149, NAT14, CD24, KLHDC8A, PCDHA12, TTC3, BDH2, CPT1C, FXYD6, NEFM, CD200, FKBP3, CTXN1, CNMD, NBDY, ACTG1, TLN1, ZFP90, NONO, ARID3B, REC8, UBL5
